Organism: Homo sapiens
Source: Harmonizome dataset CTD Gene-Chemical Interactions
Set type: chemical
Association: gene-chemical associations by manual literature curation
Measurement: association by literature curation

Genes (9):
- JUN (Jun proto-oncogene, AP-1 transcription factor subunit)
- HIF1A (hypoxia inducible factor 1 subunit alpha)
- STAT3 (signal transducer and activator of transcription 3)
- ALDOA (aldolase, fructose-bisphosphate A)
- ORM1 (orosomucoid 1)
- MAPK9 (mitogen-activated protein kinase 9)
- NR3C1 (nuclear receptor subfamily 3 group C member 1)
- FOS (Fos proto-oncogene, AP-1 transcription factor subunit)
- MAPK8 (mitogen-activated protein kinase 8)

Gene set: phorone
A dialkenyl ketone that has formula C9H14O. (Chemical Entities of Biological Interest Ontology, CHEBI_35572)
Link: http://ctdbase.org/detail.go?type=chem&acc=C018637
